CTCF (CCCTC-binding factor)
Homo sapiens, ChEA3 tissue library, brain

Content: genes co-expressed with the factor in samples of this tissue

Co-expressed genes (300):
HMGB2, MKI67, GLI3, GTSE1, HMGB3, CKS2, HNRNPA2B1, UBE2C, CBX2, HNRNPR, PTTG1, RAN, DPPA5P2, NUSAP1, HMGN2, HMGB1P44, KIF2C, IGF2BP1, NCAPH, TACC3, SPC25, CDCA8, REG3G, KIF18B, EZH2,
HNRNPA1, BIRC5, PCNA, PTMA, SRSF7, NASP, CENPV, NUF2, ATP5PBP2, MAD2L1, TPX2, TMPO, CKS1B, H2AZ1, H2AX, PIMREG, CDCA3, ODC1, MYCN, CCT5, KIF22, JPT1, NOP58, SMARCC1, UBE2T,
HMGB1, PBK, SNRPD1, CKAP2L, ILF3, RBM8A, IGHV3-79, RP11-26C10.1, CCNB2, CDCA5, SGO1, CKAP2, HNRNPD, UHRF1, SMC1A, SOX1, HMGB1P5, FAM161A, AURKB, SMC3, LBR, VEZF1, FBXO5, SMC4, HDHD5,
DEK, PTP4A1P6, RBMX, SNRPG, NOP16, CIMIP2A, NEUROG2, ORC6, CHD7, TUBA1B, KNOP1, RPS3, SNRPA1, RANBP1, SYNE2, EIF3L, SNRPCP2, GMNN, CBX3, HMGN3, VN1R65P, TYMS, KIF11, CSRP2, RNASEH2A,
CENPE, CHEK2, SRSF10, PRR11, TGIF2, CENPN, UTP20, KLHL23, ILF2, DNMT1, KIF23, HJURP, RPL12P38, HNRNPH3, PIF1, TCF3, XRN2, EXOSC8, SNRPC, USP1, ANP32B, RPLP0, TMSB15A, FOXM1, DTYMK,
CENPI, H4C3, HDAC2, EXOSC9, GJC1, TOMM5, GEMIN2, NSD2, TCERG1, METTL2A, CHEK1, CTD-2521M24.10, PARP1, MCM7, RP11-49E18.1, PTBP1, NXN, TUBB, RPL14, NUP62, SNRPF, ITFG2, RP11-1H8.4, HELLS, H3-3A,
NCAPG2, CD24, CDCA2, FEN1, KIF4A, SUMO2, CLSPN, TRA2B, RRM2, SUPT16H, MSI1, CCNB1, NONO, HAUS8, RBM3, PHF6, HAUS1, DHX9, HMGN1, AURKA, SSX2B, KHDRBS1, HNRNPDL, ARHGAP11A, RPL5,
HSPE1, CBX1, RPSA, RPS13, MID1, HNRNPM, CCNA2, TICRR, PIGL, SSBP1, LRRC75A, RPL23, CENPH, FAM217A, HBBP1, FTH1P24, CTB-63M22.1, FOXN4, NUCLEOLIN, NCAPD2, SOX3, RTKN2, CDC20, PLCE1, SNRPD3,
TMEM258, TMEM97, LMNB1, NFIA, AC240274.1, ANAPC11, GINS2, RACK1, BUB1, RPL10A, EEF1A1, MRPL22, CENPU, PLIN2, RPL6, KIFC1, KIF20A, NDUFA6, NOP56, IMPDH2, SNRPE, RPL7A, CENPM, PDCD5, RPS26,
EEF1B2, TOP1, POLR2D, YBX1, SOX12, JPT2, EXOSC3, FGFBP3, HNRNPC, UQCC4, RAD51, YTHDF2, CTPS1, CTD-2369P2.12, TMCO6, CEP152, SERBP1, CDKN3, GINS1, MRPL14, UPF3A, RCC1, RHNO1, RP11-397K18.1, FZD2,
ARID1A, ADSL, NPM1, KRTAP10-13P, TCF7L1, MYBL2, CENPW, PSMD14, CENPA, LRR1, DACH1, SNRPFP4, KAT6B, SLC25A1P2, GINS4, SLA2, ATAD5, TRBV23OR9-2, RP11-20E23.1, SACK1D, BUB1B, AC006366.3, CTD-2206N4.1, RP11-507A3.1, SNRPGP16,
POLR1F, FANCD2, OR10AG1, LA16C-2F2.5, ECT2, POLE2, FANCI, RPL23AP54, RP11-138A23.1, AC027124.3, IGKV2D-19, RP11-616M22.9, RP5-1014O16.1, MRPS17P3, BOC, SSRP1, RP11-541G7.4, RP5-824H1.1, MTND6P1, AC083939.1, EFNB1, RP11-196I18.2, AB019438.66, RP11-483E23.7, USP9YP17
